Organism: Mus musculus
Source: CellMarker 2.0
Tissue: Embryonic brain
Condition: normal

Marker genes (2):
- Csf1r (colony stimulating factor 1 receptor): experiment (PMID 33402532)
- C1qa (complement component 1, q subcomponent, alpha polypeptide): experiment (PMID 33402532)

Cell type: Microglial cell, Embryonic brain
Cell Ontology: CL:0000129
Papers: A CRISPR-Cas9-engineered mouse model for GPI-anchor deficiency mirrors human phenotypes and exhibits hippocampal synaptic dysfunctions. Proceedings of the National Academy of Sciences of the United States of America 2021 (PMID 33402532)
